Organism: Homo sapiens
Source: DisGeNET, curated associations
Class: Pathologic Function

Associated genes (5):
- CAV3 (caveolin 3): score 0.40; GENOMICS_ENGLAND; 0 papers
- AGT (angiotensinogen): score 0.30; CTD; 1 papers
- CACNA2D1 (calcium voltage-gated channel auxiliary subunit alpha2delta 1): score 0.30; GENOMICS_ENGLAND; 1 papers
- ACE (angiotensin I converting enzyme): score 0.30; CTD; 1 papers
- SCN10A (sodium voltage-gated channel alpha subunit 10): score 0.30; GENOMICS_ENGLAND; 1 papers

Disease: Sudden death
UMLS: C0011071
